Gene set: Trigger thumb
Species: Homo sapiens
Database: Enrichr library Rare Diseases AutoRIF Gene Lists
Set type: genes associated with a disease
Resource: https://amp.pharm.mssm.edu/geneshot/

Genes (58):
- IL13RA1 (interleukin 13 receptor subunit alpha 1)
- PRKN (parkin RBR E3 ubiquitin protein ligase)
- C6 (complement C6)
- CAD (carbamoyl-phosphate synthetase 2, aspartate transcarbamylase, and dihydroorotase)
- MARCO (macrophage receptor with collagenous structure)
- LRP5 (LDL receptor related protein 5)
- HAL (histidine ammonia-lyase)
- TF (transferrin)
- HBA1 (hemoglobin subunit alpha 1)
- FZD4 (frizzled class receptor 4)
- ANG (angiogenin)
- AFM (afamin)
- NAPA (NSF attachment protein alpha)
- FH (fumarate hydratase)
- BAD (BCL2 associated agonist of cell death)
- TTR (transthyretin)
- NPTX1 (neuronal pentraxin 1)
- CD34 (CD34 molecule)
- MAK (male germ cell associated kinase)
- CHIA (chitinase acidic)
- MSC (musculin)
- ZNF37A (zinc finger protein 37A)
- UROD (uroporphyrinogen decarboxylase)
- TYR (tyrosinase)
- CD44 (CD44 molecule (IN blood group))
- POLE (DNA polymerase epsilon, catalytic subunit)
- TIMP3 (TIMP metallopeptidase inhibitor 3)
- GLB1 (galactosidase beta 1)
- MKRN3 (makorin ring finger protein 3)
- IL13 (interleukin 13)
- KIT (KIT proto-oncogene, receptor tyrosine kinase)
- AHR (aryl hydrocarbon receptor)
- SST (somatostatin)
- C7 (complement C7)
- COIL (coilin)
- ASIC1 (acid sensing ion channel subunit 1)
- PIP (prolactin induced protein)
- NPS (neuropeptide S)
- FES (FES proto-oncogene, tyrosine kinase)
- UBC (ubiquitin C)
- MC1R (melanocortin 1 receptor)
- COL3A1 (collagen type III alpha 1 chain)
- TPR (translocated promoter region, nuclear basket protein)
- CTBS (chitobiase)
- KITLG (KIT ligand)
- ADAMTS5 (ADAM metallopeptidase with thrombospondin type 1 motif 5)
- FAP (fibroblast activation protein alpha)
- CAST (calpastatin)
- KY (kyphoscoliosis peptidase)
- NSF (N-ethylmaleimide sensitive factor, vesicle fusing ATPase)
- PALM (paralemmin)
- BCR (BCR activator of RhoGEF and GTPase)
- ITCH (itchy E3 ubiquitin protein ligase)
- MZF1 (myeloid zinc finger 1)
- SFN (stratifin)
- WNT5A (Wnt family member 5A)
- STRAP (serine/threonine kinase receptor associated protein)
- C5 (complement C5)
